Relations of Homo sapiens CXCL1 in curated interaction databases, through Pathway Commons

CXCL1 interacts with ACKR1 (DIP/BioGRID/HPRD) [PMID 7592830, 13679391]; BIRC2 (BioGRID) [PMID 33961781]; BIRC6 (BioGRID) [PMID 33961781]; CCL11 (IntAct/BioGRID) [PMID 28381538]; CXCL2 (BioGRID) [PMID 33961781]; CXCL3 (BioGRID) [PMID 33961781]; CXCL5 (IntAct/BioGRID) [PMID 28381538]; CXCL6 (IntAct/BioGRID) [PMID 28381538]; CXCR1 (BIND/DIP/HPRD) [PMID 1379593, 9195914, 15133028]; CXCR2 (DIP/HPRD) [PMID 8550564, 9195914, 10216072]; DIABLO (BioGRID) [PMID 33961781]; ESR1 (IntAct/BioGRID) [PMID 25640309]; HIPK2 (BioGRID) [PMID 15896780]; HRAS (IntAct/BioGRID) [PMID 25640309]; MEOX2 (BioGRID) [PMID 32296183]; MMP9 (HPRD) [PMID 11023497]; ONECUT1 (BIND) [PMID 14988562]; PTEN (IntAct/BioGRID) [PMID 25640309]; RBX1 (BioGRID) [PMID 30349055]; SDR9C7 (IntAct/BioGRID) [PMID 30021884]; SEH1L (BioGRID) [PMID 33961781]; SRSF1 (BioGRID) [PMID 21822258]; TBK1 (BioGRID) [PMID 33961781]; TRAF2 (BioGRID) [PMID 33961781]; XIAP (BioGRID) [PMID 33961781].
CXCL1 interacts with XRCC3 (IntAct/BioGRID) [PMID 25640309].